# ZNF425 (zinc finger protein 425)

Organism: Homo sapiens
Source: ChEA3 tissue library, endocrine glands
Content: genes co-expressed with the factor in samples of this tissue

Co-expressed genes (300):
CTC-512J14.7, C4BPA, CACNA1G, ADGRG4, GCC1, DCC, UTS2B, FAM174C, KCNC2, RP11-560G2.2, GADD45G, RP11-606M12.1, RP11-280O24.3, CYP4F22, CTD-2301A4.1, ZNF584, TBPL2, B9D1, MYB, ZDHHC12, RP11-522B15.6, GGTA1P, CHRM2, VMAC, RP11-69M1.3,
RP11-254B13.4, RP11-745A24.2, SEC14L3, MTX1, DNASE1L3, TACR2, NDUFA8, NUCLEOLINP1, SRRD, GPR12, DHRS7B, MTCO1P14, ZNF18, HNRNPA1P40, ALDH8A1, MRPL24, CA14, DUXAP7, RNASEH2C, CHL1, MSANTD1, LYSET, ZNF492, TBC1D27P, TLR6,
KLRG1, RP11-382D8.5, GRIA3, WASH2P, SYT9, RP11-209A2.1, GFRAL, PIGW, CD180, MRPS9, TUBBP1, OAS1, GOLGA6L22, ENTREP3, PPP1R14A, CD2BP2, CXorf38, PHKG2, ELOCP33, SLC23A3, CACNA1F, PITPNA, SLC38A9, DHX29, CHEK2,
DCAKD, COMMD3, ZNF90P1, USP38, TFIP11, WASL, ZNF660, MICOS13, NPAS3, MRPL14, SCML4, SLC30A10, HSD3B7, MYOZ3, SARDH, RP11-404O13.4, RP11-475C16.1, RP11-503N18.5, GMEB1, MYT1L, TNIP3, DECR2, ZNF321P, TNFRSF17, P4HA3,
RIMKLA, WDR89, ATP1B4, SCHIP1, NFKB1, SAMD15, OSTC, CTD-2184D3.1, DPY19L2P2, FAM216A, TRPM8, SLC61A1, CCDC167, CCDC157, AURKAIP1, RTL8C, HYLS1, HDHD5, CTD-2062F14.2, HFE, CACNB4, MRE11, RPL29P19, HDAC4, OSBPL6,
ARMH4, DGUOK, ICA1L, ACSS2, POLN, DAMA-236L13.20, SYTL4, TMEM67, HSD17B2, ZNF780A, TMPRSS3, B3GNT4, NDUFAF3, RP11-386I23.1, COMMD3-BMI1, SYT17, AMPD3, ZNF215, ACTG1P17, DNAJC24, COL21A1, ZNF404, CTD-2545G14.7, NGEF, TP53I13,
ANKRD62, GADL1, SPRYD7, C4BPB, NDN, AC073065.3, RPSAP75, DADB-127H9.10, IAPP, TJAP1, SSR2, POU5F1, PSMA1, TMEM115, KLF4, RP11-353H3.1, RP11-124D2.7, ARSB, FLAD1, FAM180A, OPRK1, TXN2, HMGB1P39, CORO7, RALBP1,
TRIM34, KIAA2012, BGN, ZNF707, TMEM156, CNPY4, RP11-134G8.6, METTL8, STAC2, RIOK1, RP11-425L10.1, FAM204A, LYRM7, NSUN5P2, RRM2, MIS12, PRR19, ASB18, RP11-848P1.9, NALF1, CSNK2B, EPHA10, TMIGD2, EIF4E2, ZNF169,
GID4, RP3-370M22.8, NUDT6, SELENOH, TEDDM1, MTCO2P12, PAG1, ZFP92, FZD3, ZNF396, POLR2D, UFD1, ZNF284, CCDC117, AC006386.1, AC012005.1, TIMM21, EHHADH, RIC3, PLEKHG2, CLDN12, MOV10L1, FABP2, ZBED5, RP11-402K9.1,
CA5A, FDPSP8, ST3GAL2, RP11-465B22.3, NOTCH4, BCL2L15, STAG1, RAB11A, FXN, RP5-994D16.11, NKIRAS2, RP11-270M14.1, RPSAP15, RP11-10O17.1, WDR54, MTRNR2L7, SRD5A1, RP11-15G8.1, HAUS8, STAT1, RP1-283E3.4, DLEU1, RNF125, NUAK2, NAALADL2,
ZNF385C, SPDYE3, C19orf12, CARNMT1, RPL13P12, SPAAR, CFAP91, MIR1915HG, SH2D3A, GABRA2, DYNLT3, ZNF684, SNRPA1, SYDE2, GPRIN3, TBCCD1, RASL10B, RFX2, TMEM154, KBTBD12, STON1, GPALPP1, CTSW, AP5B1, PLXDC1,
DNAJC7, SIGLEC11, PSPH, KCTD18, ZNF7, WASH6P, ZNF774, LSM8, ALKBH4, IL1RAP, DHRSX, SLC25A45, DNM1, POGLUT1, TMEM8B, ERVMER34-1, DMGDH, RP11-484L7.1, GUSBP2, DLX6, ERI3, SLC2A6, ANAPC16, SF3B6, RP11-352E6.2
